# Stapes Ankylosis with Broad Thumbs and Toes

Organism: Rattus norvegicus
Source: Rat Genome Database disease ontology annotations
Evidence codes: ISO sequence orthology

Genes annotated directly (1):
- Nog (noggin): ISO from OMIM; ISO from ClinVar PMID:12089654

Identifier: DOID:9004791
Synonyms: ANKYLOSIS OF STAPES, HYPEROPIA, BROAD THUMBS, BROAD FIRST TOES, AND SYNDACTYLY; STAPES ANKYLOSIS SYNDROME WITHOUT SYMPHALANGISM; Teunissen-Cremers syndrome
Parent terms: is a syndactyly; is a ankylosis
